pheromone-induced cell cycle arrest: normal
Candida albicans SC5314, Candida Genome Database phenotype annotations

Arrest of the cell cycle that occurs in response to the presence of mating pheromones from cells of the opposite mating type.

Genes whose perturbation gives this phenotype (2):
- CAG1 (guanine nucleotide-binding protein subunit alpha): overexpression, heterozygous diploid, classical genetics PMID:18658257
- STE4 (G protein subunit beta): overexpression, heterozygous diploid, classical genetics PMID:18658257
